Organism: Homo sapiens
Source: Harmonizome dataset HMDB Metabolites of Enzymes
Set type: metabolite
Association: protein-metabolite associations by manual literature curation
Measurement: association by literature curation

Genes (34):
PNLIP, CEL, CETP, LIPG, PNLIPRP2, MOGAT2, LIPF, MTTP, SLC27A1, LIPE, MOGAT1, APOE, PNLIPRP1, CD36, DGAT2, APOC3, MGLL, APOA1, APOA4, APOA5, CPT2, CES1, APOB, CPT1B, MOGAT3,
PLB1, PNPLA3, LIPA, P4HB, LIPC, CPT1A, DGAT1, LPL, PNPLA4

Gene set: TG(18:2(9Z,12Z)/20:2n6/18:3(9Z,12Z,15Z))
Link: http://www.hmdb.ca/metabolites/HMDB52659
